Relations of Homo sapiens SSH3 in MSigDB transcription factor motif sets, through Pathway Commons

SSH3 has its expression controlled by CEBPA; FOXA1; FOXA2; FOXI1; FOXJ1; FOXJ2; FOXL1; GTF2A1; GTF2A2; HNF1A; MEF2A; ONECUT1; SRF; TBP; TCF3; ZEB1.